Organism: Homo sapiens
Source: ChEA3 tissue library, breast
Content: genes co-expressed with the factor in samples of this tissue

Co-expressed genes (300):
DEFB125, AC138517.5, CTB-162E12.1, RP11-414H17.2, MTCO1P44, RP11-564C4.4, RP13-60P5.2, GAPDHP56, DEFB129, RP13-238N7.2, RP11-325K19.6, RP11-281B1.2, BCRP6, SRSF9P1, RARRES2P6, COX6CP5, RP3-445O10.1, MTND2P19, RAX, AC007041.2, HSPD1P15, RP11-111E14.2, RPL7AP69, UBALD2, AP000593.6,
VN1R11P, RPA2P1, RP11-666A20.3, RP11-565H13.3, KCTD15, ALG3P1, MTND1P27, PGBD4P4, IGKV3-25, RP3-435K13.1, OR5B21, SALL4P7, RP11-108N13.1, BUD31P2, IGKV2-26, ZNF852, CTD-2319I12.3, CTB-78O21.1, POM121L12, PRAMEF2, RP11-646J21.7, AL121657.4, OR4A48P, RP11-432N13.2, MAS1LP2,
RP11-241M13.2, RP11-641C17.3, DBIP1, RP1-232L24.1, SGO1P2, RP11-40B20.1, DUSP29, NECAP1P1, PSMD7P1, COX6CP1, RP11-638L3.2, OCM, RP11-163O19.3, RP11-688H10.1, IFNA22P, RP11-511B7.1, OR52X1P, RP11-313I2.13, NDUFS6P1, MORF4L1P5, GUSBP10, PLA2G3, RP11-1021O19.2, RP11-175P19.2, MED28P4,
HOXA3, OR8G7P, OR1N1, RPL21P103, C6orf118, RPS3AP30, AC245015.1, A4GNT, KLF1, FAM86MP, MIOX, RP11-768G7.1, RP4-791K14.2, RPL32P33, RP11-57B24.2, MTCO3P42, SETP22, API5P2, LINC02914, RP1-76C18.1, KRTAP1-1, RP11-212J19.1, IGKV2D-26, SAMM50P1, RPS26P5,
GUSBP6, RPL29P22, RP11-497J7.2, ATG4AP1, IGKV3D-25, OR7E26P, ZNF705A, KYNUP3, HNRNPA3P3, PGAM1P13, KRT18P46, NELL1, TIMD4, ADAM7, OOSP1P1, PBOV1, OR8H1, LCMT1, AC104306.4, SPATA31D3, SNRPGP14, KRT25, KCNJ5-AS1, VPS35L, AC013474.4,
RP11-19H6.1, SEPHS1P4, ERN1, AC007386.3, LRRC71, RP11-310A13.2, MRPS5P4, TEDDM1, RPL22P18, MYCLP1, RP11-665C16.1, PSMA6P4, AKAIN1, RP11-404F10.6, RP11-386B13.1, REXO1L5P, TRBV6-6, DNAJA4, AC017079.3, MC2R, FAM86B1, FAM201B, UBBP2, RP11-8P13.1, PRAMEF1,
THAP12P6, CTC-448F2.6, PPP1R3A, SPACA5B, RP11-215D10.1, IPO8P1, RP11-1148O4.1, NDUFAF4P3, PRAMEF14, RP11-641C17.1, SIGLEC21P, AC090453.1, AC133644.3, RP4-654C18.1, RP11-42O15.2, PRTG, UBA7, GS1-259H13.7, TRAV21, CFAP100, TRIM42, LCE1C, ELOCP19, AC007875.2, CYP4F35P,
LINC03042, PDE4DIPP1, ADAM20P2, OR4A47, RP11-157D18.2, UGT2B25P, REC114, CTD-2262B20.1, TBC1D10A, OR52M2P, CELA3A, OR2V1, TUSC2, RP11-274B18.3, B4GALT7, MARK3P1, DRG1, THNSL1, RP1-249H1.3, TEKT3, RP11-459D22.1, RP11-122C5.2, TINAG, CFAP20DC, TRIM77,
RP11-313I2.5, CHRNA2, IGLL1, SPANXN2, CTXN2, KRT8P40, ZNF622, RP11-145E5.5, RP11-613M10.9, NDUFB4P6, OR4C4P, SLC25A52, NUBPL, RP11-793H13.12, RP11-133K1.1, KCNH7, RPL34P26, BMP15, RP11-432M8.8, ZNF165, SLC25A1P4, KCNA3, CTD-2647E9.1, DAND5, RP11-511H9.3,
CHMP1B, DCTN2, RP11-514O12.4, STX1B, OR8S1, BEND7, RP11-603B24.6, AC004066.2, RPL30P4, SAP18, RP11-522B15.6, GRID2IP, OR4A9P, TRGV1, AC109631.1, TIMM44, RP11-54C4.2, RPL37P6, AC005300.5, OLAH, IGLL3P, RP11-261B23.2, BRI3BPP1, ZG16, SLC14A2,
CNBD2, NIFK, OR51H1, RP11-420K14.6, EIF5AP2, TSPYL3, PSAT1P2, GPR65, RP11-241F15.5, STK32A, SPACA5, TMEM150B, POU1F1, RP11-1396O13.13, OR4F17, RP11-1223D19.1, RP4-581F12.1, SLC19A4P, FHAD1, AC118758.1, LETM1, ASB1, RP1-217P22.2, TPI1P1, AP3M1,
KYNUP1, EIF4BP9, OR4N1P, ST8SIA5, TMIGD2, FOXN3, ICOS, RP6-127F18.2, CDX4, EPHX3, GABRA5, KANSL1L, LAMB4, AC098826.4, XAGE5, TRPV5, GS1-124K5.2, RP11-493L12.6, GTF2H2C, AGBL4, PDE12, RP11-262H14.5, KCNG4, CDK8, TPT1P12

Transcription factor: SIX6 (SIX homeobox 6)
